presumptive embryonic salivary gland
Drosophila melanogaster, FlyBase phenotype annotations (phenotypic class, or the anatomical structure affected)

The sum of the primordia in the embryo that will contribute to the embryonic/larval salivary gland. It is ectodermal in origin.

Identifier: FBbt:00005620
Synonyms: salivary gland primordia; salivary gland primordium
Parent terms: is a disconnected anatomical group; is a ectodermal derivative; part of embryo
Child terms with annotated genes: salivary gland body primordium (1); embryonic salivary gland duct (2); salivary gland common duct primordium (10)

Genes whose perturbation gives this phenotype (50):
- Atpalpha (Na pump alpha subunit): Atpα<unspecified> PMID:12782686
- betaTub85D (beta-Tubulin at 85D): βTub85D<6> PMID:19253394; βTub85D<n> PMID:19253394; βTub85D<Drv2> PMID:19253394
- bin (biniou): bin<91Fa> PMID:16171793; bin<R22> PMID:16171793
- Btk (Bruton tyrosine kinase): Btk<e482> PMID:16000381; Btk<k05610> PMID:16000381; Btk<k00206> PMID:16000381
- cora (coracle): cora<5> PMID:11560899
- crok (crooked): crok<KG06053a> PMID:20570942
- dnt (doughnut on 2): dnt<e00722> PMID:17507403
- drl (derailed): drl<R343> PMID:17507403
- Drl-2 (Derailed 2): Drl-2<E124> PMID:17507403
- eya (eyes absent): eya<cli-IID> PMID:16171793; eya<2> PMID:16171793
- fog (folded gastrulation): fog<4>
- fz (frizzled): fz<1> PMID:17507403
- gsb (gooseberry): gsb<525> PMID:16171793
- hkb (huckebein): hkb<2> PMID:12526813
- hry (hairy): hry<25> PMID:12526813; hry<22> PMID:12526813; hry<674> PMID:12526813
- htl (heartless): htl<EMS2> PMID:12729556; htl<AB42> PMID:12729556
- if (inflated): if<k27e> PMID:12729556
- Inx2 (Innexin 2): Inx2<G0016> PMID:15047872
- jeb (jelly belly): jeb<-c1> PMID:16171793; jeb<k05644> PMID:16171793
- jhu2388: jhu2388<jhu2388>
- klar (klarsicht): klar<marb-BX3> PMID:12526813; klar<marb-BP> PMID:12526813
- Lac (Lachesin): Lac<BG01462> PMID:14681183; Lac<2> PMID:14681183
- LanB1 (LanB1): LanB1<1B1> PMID:19906841
- lolal (lola like): lolal<k02512> PMID:18585700
- mew (multiple edematous wings): mew<M6> PMID:15950216; mew<M6> PMID:12729556
- Moe (Moesin): Moe<T559D.UAS.Tag:MYC> PMID:18585700
- Mtl (Mig-2-like): Mtl<Δ> PMID:16412417
- mys (myospheroid): mys<11> (maternal effect) PMID:12729556
- Nrg (Neuroglian): Nrg<unspecified> PMID:12782686
- nrv2 (nervana 2): nrv2<unspecified> PMID:12782686
- Orc6 (Origin recognition complex subunit 6): Orc6<35> PMID:19541634
- Papss (PAPS synthetase): Papss<2> PMID:16049108
- pip (pipe): pip<C14> PMID:16049108; pip<3> PMID:16049108
- ps (pasilla): ps<2> PMID:11784037; ps<1> PMID:11784037; ps<4> PMID:11784037
- Rac1 (Rac1): Rac1<J11> PMID:16412417
- Rho1 (Rho1): Rho1<k02107b> PMID:18585373; Rho1<1B> PMID:18585373
- rib (ribbon): rib<P7> PMID:18585700; rib<1> PMID:12729556; rib<1> PMID:18585700
- robo1 (roundabout 1): robo1<1> PMID:15950216
- robo2 (roundabout 2): robo2<1> PMID:15950216
- Rok (Rho kinase): Rok<2> PMID:18585373
- shi (shibire): shi<2> (heat sensitive) PMID:16412417
- sli (slit): sli<2> PMID:15950216
- Src42A (Src oncogene at 42A): Src42A<E1> PMID:17507403
- Src64B (Src oncogene at 64B): Src64B<PI> PMID:17507403
- srp (serpent): srp<3> PMID:16171793
- stumps (stumps): stumps<ems6> PMID:12729556
- tin (tinman): tin<45> PMID:16171793; tin<346> PMID:16171793; tin<346> PMID:12729556
- tkv (thickveins): tkv<4> PMID:12729556
- Wnt4 (Wnt oncogene analog 4): Wnt4<EMS23> PMID:17507403
- Wnt5 (Wnt oncogene analog 5): Wnt5<D7> PMID:17507403

Further genes annotated to more specific terms (7):
- pnut (peanut)
- trh (trachealess)
- Raf (Raf oncogene)
- dmt (dalmatian)
- Ras85D (Ras oncogene at 85D)
- tor (torso)
- fkh (fork head)
